Organism: Homo sapiens
Source: Enrichr library Rummagene transcription factors
Set type: gene sets mined from supplementary tables of open-access papers
Resource: https://rummagene.com/

Genes (37):
- ZIC1 (Zic family zinc finger 1)
- ESRRA (estrogen related receptor alpha)
- E4F1 (E4F transcription factor 1)
- HIF1A (hypoxia inducible factor 1 subunit alpha)
- LEF1 (lymphoid enhancer binding factor 1)
- USF2 (upstream transcription factor 2, c-fos interacting)
- MAZ (MYC associated zinc finger protein)
- HNF4A (hepatocyte nuclear factor 4 alpha)
- GTF3A (general transcription factor IIIA)
- REPIN1 (replication initiator 1)
- CEBPB (CCAAT enhancer binding protein beta)
- E2F1 (E2F transcription factor 1)
- FOXO4 (forkhead box O4)
- SREBF1 (sterol regulatory element binding transcription factor 1)
- FOXA1 (forkhead box A1)
- SRY (sex determining region Y)
- PITX2 (paired like homeodomain 2)
- SPI1 (Spi-1 proto-oncogene)
- FOXO3 (forkhead box O3)
- ZEB1 (zinc finger E-box binding homeobox 1)
- TFAP2A (transcription factor AP-2 alpha)
- FOXC1 (forkhead box C1)
- EBF1 (EBF transcription factor 1)
- FOXF2 (forkhead box F2)
- SOX5 (SRY-box transcription factor 5)
- AR (androgen receptor)
- JUN (Jun proto-oncogene, AP-1 transcription factor subunit)
- IRF8 (interferon regulatory factor 8)
- ZIC3 (Zic family zinc finger 3)
- NR1I2 (nuclear receptor subfamily 1 group I member 2)
- ZBTB14 (zinc finger and BTB domain containing 14)
- MYOG (myogenin)
- MEF2A (myocyte enhancer factor 2A)
- FOXO1 (forkhead box O1)
- FOXJ1 (forkhead box J1)
- YY1 (YY1 transcription factor)
- VSX2 (visual system homeobox 2)

Gene list: PMC6026491-41540 2018 61 MOESM1 ESM.xlsx-SI06 TR TFT-TF SYMBOL TBXT
Study: PMC6026491
